GRANTA-519
Homo sapiens, Harmonizome dataset COSMIC Cell Line Gene CNV Profiles

disease: lymphoma, B cell (Cell Line Ontology, CLO_0003561)

Set type: cell line
Association: gene-cell line associations by copy number variation of gene across cell lines
Measurement: copy number variation by microarray

High copy number (52):
- MIR5583-2 (microRNA 5583-2)
- MIR5583-1 (microRNA 5583-1)
- MIR924HG (MIR924 host gene)
- CBLN2 (cerebellin 2 precursor)
- SOCS6 (suppressor of cytokine signaling 6)
- CD226 (CD226 molecule)
- LOC100505817
- LOC100505776
- RTTN (rotatin)
- CCDC102B (coiled-coil domain containing 102B)
- DOK6 (docking protein 6)
- TMX3 (thioredoxin related transmembrane protein 3)
- HMSD (histocompatibility minor serpin domain containing)
- MC4R (melanocortin 4 receptor)
- SEC11C (SEC11 homolog C, signal peptidase complex subunit)
- SERPINB8 (serpin family B member 8)
- CCBE1 (collagen and calcium binding EGF domains 1)
- RAX (retina and anterior neural fold homeobox)
- LMAN1 (lectin, mannose binding 1)
- SERPINB10 (serpin family B member 10)
- CPLX4 (complexin 4)
- NETO1 (neuropilin and tolloid like 1)
- LOC400655
- PMAIP1 (phorbol-12-myristate-13-acetate-induced protein 1)
- GRP (gastrin releasing peptide)
- SERPINB2 (serpin family B member 2)
- CDH7 (cadherin 7)
- CDH19 (cadherin 19)
- DSEL (dermatan sulfate epimerase like)
- LOC643542
- CDH20 (cadherin 20)
- LOC284294
- SERPINB7 (serpin family B member 7)
- LOC400654
- LINC00305 (long independently transcribed non-coding RNA 305)
- MIR5011 (microRNA 5011)
- LOC100996669
- RNF152 (ring finger protein 152)
- PIGN (phosphatidylinositol glycan anchor biosynthesis class N)
- PHLPP1 (PH domain and leucine rich repeat protein phosphatase 1)
- ZCCHC2 (zinc finger CCHC-type containing 2)
- RELCH (RAB11 binding and LisH domain, coiled-coil and HEAT repeat containing)
- TNFRSF11A (TNF receptor superfamily member 11a)
- KDSR (3-ketodihydrosphingosine reductase)
- SERPINB11 (serpin family B member 11)
- SERPINB13 (serpin family B member 13)
- VPS4B (vacuolar protein sorting 4 homolog B)
- SERPINB4 (serpin family B member 4)
- SERPINB5 (serpin family B member 5)
- SERPINB3 (serpin family B member 3)
- BCL2 (BCL2 apoptosis regulator)
- SERPINB12 (serpin family B member 12)

Low copy number (26):
- VPREB1 (V-set pre-B cell surrogate light chain 1)
- ZNF280A (zinc finger protein 280A)
- ZNF280B (zinc finger protein 280B)
- LOC648691
- PRAME (PRAME nuclear receptor transcriptional regulator)
- GGTLC2 (gamma-glutamyltransferase light chain 2)
- POM121L1P (POM121 transmembrane nucleoporin like 1, pseudogene)
- BCR (BCR activator of RhoGEF and GTPase)
- LINC00226 (long independently transcribed non-coding RNA 226)
- MIR650 (microRNA 650)
- IFNA21 (interferon alpha 21)
- IFNA4 (interferon alpha 4)
- IFNA17 (interferon alpha 17)
- IFNA16 (interferon alpha 16)
- IFNA10 (interferon alpha 10)
- IFNA7 (interferon alpha 7)
- IFNA14 (interferon alpha 14)
- IFNA22P (interferon alpha 22, pseudogene)
- IFNA5 (interferon alpha 5)
- KLHL9 (kelch like family member 9)
- IFNA6 (interferon alpha 6)
- IFNA13 (interferon alpha 13)
- IFNA2 (interferon alpha 2)
- IFNA8 (interferon alpha 8)
- IFNA1 (interferon alpha 1)
- IFNE (interferon epsilon)
